GOBP_CIRCADIAN_SLEEP_WAKE_CYCLE
Homo sapiens, MSigDB 2026.2.Hs, GO biological process

circadian sleep/wake cycle

Exact source: GO:0042745

Members (26):
ADA, ADORA1, ADORA2A, ADRB1, BLOC1S6, CARTPT, CHRNB2, CRH, CSF2, DRD2, FXR1, GHRH, GHRHR, GHRL, HCRTR2, KCNA2, MTNR1B, NLGN1, NMU, NPS, NR1D1, PARP1, PER3, PLN, PTGDS,
PTGER1
